Gene set: Urea
Species: Homo sapiens
Database: Harmonizome dataset CTD Gene-Chemical Interactions
Description: A carbonyl group with two C-bound amine groups. (Chemical Entities of Biological Interest Ontology, CHEBI_16199)
Link: http://ctdbase.org/detail.go?type=chem&acc=D014508
Set type: chemical
Association: gene-chemical associations by manual literature curation
Measurement: association by literature curation

Genes (19):
- EPHX2 (epoxide hydrolase 2)
- AVP (arginine vasopressin)
- B2M (beta-2-microglobulin)
- HMOX1 (heme oxygenase 1)
- TTR (transthyretin)
- SOD2 (superoxide dismutase 2)
- AQP7 (aquaporin 7)
- GLUL (glutamate-ammonia ligase)
- SLC14A1 (solute carrier family 14 member 1 (Kidd blood group))
- AQP9 (aquaporin 9)
- AFP (alpha fetoprotein)
- ALB (albumin)
- PPARA (peroxisome proliferator activated receptor alpha)
- AQP10 (aquaporin 10)
- ARG2 (arginase 2)
- SLC14A2 (solute carrier family 14 member 2)
- HCAR2 (hydroxycarboxylic acid receptor 2)
- FGFR1 (fibroblast growth factor receptor 1)
- KDR (kinase insert domain receptor)
